Transcription factor: ASCL5 (achaete-scute family bHLH transcription factor 5)
Species: Homo sapiens
Database: ChEA3 tissue library, urinary
Content: genes co-expressed with the factor in samples of this tissue

Co-expressed genes (300):
UBE2Q2P16, H3-7, ZNRF2P2, H1-12P, RP11-96L14.7, RP11-211G3.2, RPS10P14, RTL1, RP11-195F19.5, FAM91A3P, RAB3A, ZCCHC18, KDM8, LA16C-306E5.2, RP11-274B21.12, TSTD3P, CH17-270A2.2, RP11-301M17.1, AGAP10P, ULK4P1, C1QTNF9B, GJA9, RP11-403F21.4, TDH, ADAM21,
E2F4, RIOX1, IDSP1, FAM86FP, MICE, HCG22, RP11-27I1.4, RP11-453E17.3, AGAP14P, SYNJ2BP-COX16, SRP54-AS1, ULK4P3, AC055876.1, PHF24, NBEAP3, GLUD1P3, ZNF57, MIPEPP3, ALX3, RP11-77K12.5, FAM86HP, MRPS31P4, BMS1P12, ULK4P2, PFN1P6,
RP11-508N22.9, RP11-403P17.5, AC243587.1, HMGN2P5, RFPL1, RP11-89K11.1, AC213203.1, ZBTB45P1, RP3-461F17.3, KLRA1P, WASHC2FP, KRTAP5-2, IGHE, HCG27, MYOT, PTCHD3P1, RPL23AP53, LRRC77P, MGAT2, CCDC192, BTNL10P, RP11-763B22.3, CTD-2313N18.7, DEFB109D, RP11-402G3.3,
SMURF2P1, AC005779.2, FAM238A, TBC1D26, H3P4, RCN1, FAM187B2P, FAM86EP, ZNF705EP, RP11-529I21.2, MBLAC1, RP11-123K3.4, CH17-13I23.3, AC092835.2, RP11-756A22.7, NDUFV2P1, AC093724.2, ABCB4, RP11-505K9.4, TPTE2P3, RP11-193F5.4, OGFOD2, ZNF705A, BMS1P7, C3orf80,
OR5AH1P, PFN1P3, RP11-382B18.5, PARP4P3, LGALS9DP, SIGLEC22P, RP4-614O4.11, BMS1P4, RP11-474N8.9, AP002884.2, AC090958.5, RP11-81A22.5, RP11-266K4.1, PPP1R2P1, KCNK4, PFN1P4, BMS1P21, GOLGA8M, RP11-727A23.8, TEX21P, RP11-23J9.7, UOX, DEFB109B, RP11-55J15.2, C16orf46,
RFPL3S, SPTLC1P1, CTD-2285G11.1, ENPP7P1, RP11-727A23.1, MRPL35P3, FAM90A1, STRIP1, RP11-402G3.5, RP5-937E21.8, RPSAP41, RP11-404P21.9, RP11-104G3.2, TRGV1, RP11-723O4.3, RP11-145E5.5, CHSY3, RPS4XP16, NUP210P3, TRGV2, RP11-303G3.6, ZBTB32, RP11-134G8.6, HSFY2, ANTXRLP1,
RP11-369J21.13, FUT4, PFN1P8, RP11-506K19.1, RP11-343C2.9, AC130709.1, XX-FW81066F1.2, POM121L9P, CTC-295J13.3, RP11-12A20.11, AC010547.9, OR52H2P, NRN1L, PKD1L3, AC018804.6, MBL1P, GS1-259H13.13, CCL27, RP11-885B4.2, RP1-302G2.5, RP11-403I13.9, PGBD4P3, INHCAP, RP11-291L22.9, KCNIP2,
GPR79P, RP11-236F9.2, AC016582.2, NLRP3P1, IFITM4P, RP11-472I20.5, RP11-213G2.1, AC023908.1, XXBAC-BPG181B23.6, DCST1, AC131097.4, GLUD1P2, RP11-551L14.8, ST7, RP11-407P15.1, RP1-37E16.12, SAPCD1, OR2C3, RP11-23J9.6, PARG, RP11-1223D19.2, RP3-465N24.5, YTHDF3, RP11-340E6.1, CSPG4P10,
RP11-701H24.9, SUGT1P1, RP11-15H20.8, RP11-643G16.4, SLC30A5, DEFB109A, RP11-795F19.5, CEP164P1, RP11-98L12.2, ZNF174, BLID, HOXA1, BEND3P3, CTXN2, RP11-697N18.3, SPDYE18, BMS1P3, REP15, OR5BK1P, PIK3R6, RP13-33H18.1, ZNF23, TEX12, TRBV27, RP11-84A14.6,
RP11-586K12.13, ADAM20P1, PTMAP4, FAM90A2P, RP11-244K5.6, TMED7-TICAM2, MISFA, FAM238B, RP11-295P9.13, RPS21P4, RP11-1221G12.2, ARSLP1, TRGV5, RP11-274B21.13, HLA-J, NPIPB1P, AC007272.3, PPP1R2, C3orf86P, OR52V1P, ATE1OSP, LMO7DN, RP11-231C14.6, RP11-157L3.6, RP4-777O23.3,
FADD, CTD-2116N17.1, RAB40AL, NOL12, FBXL22, RP11-119D9.4, OR3A3, SERGEF, SVIL2P, RPL23AP1, RPL23AP34, OR2A1, ANOS2P, RP11-73B2.6, CYP2G1P, SEPTIN7P9, FAM90A12, CR848007.2, BTG1P1, GCSHP3, RP11-848G14.2, VXN, ZNF550, TTC23, RP11-574K11.31,
RP11-464D20.2, RP11-903H12.5, AC027682.1, SPDYE12, RP11-58C22.1, RP11-403I13.4, RP11-17M15.2, WASHC2EP, TRGV3, RP11-529H20.3, RP11-458D21.5, ATG101, RP11-100G15.10, OR7E12P, AP003419.11, RPL23AP51, AC144568.4, NEURL4, L3HYPDH, RSU1P3, MRPL36, HDX, TAS2R12P, TPTE2P6, ESRRAP2
